Pathway: Inositol Phosphate Metabolism
Species: Rattus norvegicus
Database: SMPDB, Enrichment Map gene sets
Identifier: SMP0063630
Note: members projected from human orthologs

Genes (3):
- Prex1 (phosphatidylinositol-3,4,5-trisphosphate-dependent Rac exchange factor 1)
- Inppl1 (inositol polyphosphate phosphatase-like 1)
- Ipmk (inositol polyphosphate multikinase)
